Gene set: PMC2949481__F2
Species: Homo sapiens
Database: Harmonizome dataset PFOCR Pathway Figure Associations 2024
Description: Insulin, IGF-I and IGF-II signaling through the IGF-IR (Pathway Figure Optical Character Recognition, )
Study: PMC2949481
Link: https://pfocr.wikipathways.org/figures/PMC2949481__F2.html
Set type: pathway
Association: protein-pathway associations extracted from figures in published literature
Measurement: association by literature curation

Genes (10):
- GRB2 (growth factor receptor bound protein 2)
- TSC2 (TSC complex subunit 2)
- TSC1 (TSC complex subunit 1)
- PDK1 (pyruvate dehydrogenase kinase 1)
- MDM2 (MDM2 proto-oncogene)
- MTOR (mechanistic target of rapamycin kinase)
- BAD (BCL2 associated agonist of cell death)
- RHEB (Ras homolog, mTORC1 binding)
- IRS1 (insulin receptor substrate 1)
- PTEN (phosphatase and tensin homolog)
